TE-6
Homo sapiens, Harmonizome dataset COSMIC Cell Line Gene Mutation Profiles

A immortal human esophagus-derived cell line cell that has the characteristics: Highly differentiated squamous carcinoma (esophagus), not transplantable to nude mouse.  A culture submitted to the Cell Resource Center for Biomedical Research was found to be contaminated with mycoplasma. Progeny were cured by Treatments with BM Cyclin and MC210. TKG0257 (Deposited from Tohoku Univ.). (Cell Line Ontology, CLO_0051376)

Set type: cell line
Association: gene-cell line associations by mutation of gene in cell line
Measurement: gene mutation by data aggregation

Genes (717):
AARS1, AARS2, ABCA13, ABCA7, ABCB4, ABCB5, ABCC10, ABCC6, ABCG4, ACADSB, ACP3, ACRBP, ACTG1, ACTG2, ACTL6B, ACTL8, ACVR2A, ADAM22, ADAM7, ADAMTS13, ADAMTS7, ADAMTSL5, ADGRG5, ADGRV1, AEBP1,
AGAP6, AGGF1, AHNAK2, AK9, ALG8, AMER1, AMPH, ANK3, ANKLE1, ANKRD11, ANKRD13C, ANKRD17, ANKRD30A, ANKRD30B, ANKRD36C, ANO9, ANPEP, ANXA11, ANXA6, AP3B1, AP4M1, AP5Z1, APBB1, APBB1IP, APOC3,
AQP2, AQP4, AR, ARHGAP10, ARHGAP35, ARHGAP6, ARID2, ARIH1, ASB6, ASXL3, ATG14, ATN1, ATP10A, ATP10D, ATP1A1, ATP6V0A2, ATP8A2, ATP8B2, ATRX, AVPR1A, B3GALNT1, B4GALNT3, B4GALNT4, BBS9, BBX,
BCR, BLMH, BMPER, BOD1L1, BPHL, BRWD3, BSN, BTAF1, BTBD3, C1QTNF7, C7, CA1, CACNA1C, CACNB2, CADPS, CADPS2, CALCOCO2, CAMTA1, CARD11, CARD16, CATSPERT, CBFA2T3, CCDC106, CCDC152, CCDC157,
CCDC160, CCDC180, CCDC39, CCDC68, CCDC88C, CCHCR1, CCL13, CCNYL2, CCT3, CD14, CDC20, CDC42BPB, CDH26, CDH6, CDK15, CDSN, CEACAM5, CELSR1, CEP164, CEP170B, CEP192, CES3, CFAP70, CFH, CFTR,
CHD5, CHL1, CHRNB3, CLEC16A, CLEC18B, CLEC2B, CLMN, CLSPN, CLSTN1, CNTN2, CNTNAP1, CNTNAP5, CNTROB, COCH, COL11A1, COL14A1, COL24A1, COL5A1, COL6A3, COMP, CORO7, COX6B1, CPAMD8, CPD, CPXM1,
CR1, CRB3, CRHBP, CSMD3, CSPG5, CST5, CTAGE1, CTNNA3, CUL9, CYB5R5, CYP2B6, CYP2C9, CYP51A1, DACH1, DCAF13, DCDC1, DCHS1, DCST2, DDC, DDR1, DENND2A, DEPDC1, DICER1, DLEC1, DLGAP5,
DMD, DMTF1, DNAH1, DNAH11, DNAH14, DNAH17, DNAH6, DNAH7, DNAJC18, DPH7, DPYSL2, DRC7, DSG4, DSP, DST, DUSP19, DUSP6, DVL3, DYNC1I1, DZANK1, E2F7, ECSIT, EFCAB5, EFNB1, EGF,
EGFLAM, ELAPOR1, ELMO3, EML1, EP300, EPB41L3, EPG5, EPHA6, EPHA8, EPHB1, EPHB6, EPPK1, ERCC5, ERMP1, ESPL1, EVX2, EXOC8, EYS, FAF2, FAM120B, FAM153CP, FAM181B, FAM25A, FAM47E, FANCD2,
FAT1, FBXL13, FBXL18, FBXO15, FBXO24, FBXO44, FCRL2, FER, FEZF2, FGFR2, FGFR3, FLAD1, FLII, FOCAD, FPR2, FRAS1, FRMPD4, FURIN, FUT6, GAB2, GABRG2, GALC, GARRE1, GATA3, GCKR,
GDF6, GEN1, GFPT1, GGT1, GIPR, GLYATL2, GNA14, GOLGA8B, GPATCH4, GPR108, GPR139, GPR158, GPR3, GPRC6A, GRB14, GRIA2, GRIN3A, GRM1, GSS, GTF3C1, H2AC17, H2BW1, H3C13, H3C8, HACD3,
HCLS1, HCRTR2, HDAC1, HDGF, HEPH, HERC6, HGF, HIVEP3, HK3, HLA-B, HLA-DRB1, HMCN1, HNRNPAB, HOXA1, HSPB6, ICE1, IGHMBP2, IGSF11, IGSF3, IL17RD, IMPG2, INO80, INTS11, IQCF2, IQGAP3,
IRF5, ITGB3BP, KANK4, KATNIP, KCNA7, KCNAB1, KCNE4, KCNIP4, KCNMB1, KCNT2, KCNV1, KDM2A, KDM5A, KDM8, KIAA0408, KIAA1549, KIF13B, KISS1R, KL, KLHDC1, KMT2C, KMT5A, KPNA3, KRT10, KRT18,
KRT38, KRTAP10-11, KTN1, KYAT3, L3MBTL4, LAG3, LAMA2, LAMC2, LCE1B, LGR4, LILRB5, LIMK2, LIN28A, LINGO1, LINGO2, LIPK, LOXHD1, LPCAT2, LRIT3, LRRC15, LRRC63, LRRC8B, LRRD1, LTBP1, LTBP2,
LTBP4, LYST, MADD, MAGEB2, MAOB, MAP1A, MAP2K5, MAP2K7, MAP3K4, MAPK7, MATN2, MCCC1, MCCC2, MCCD1, MCF2, MCF2L2, MCMBP, MEGF8, MEIS2, MEP1B, MFN2, MGAM, MIB1, MIIP, MIR7-3HG,
MIS18A, MKX, MLLT10, MMP27, MMP28, MPP1, MRM1, MRPS12, MS4A10, MSS51, MTR, MTSS2, MUC16, MUC4, MUC6, MYBPC2, MYCBP2, MYH13, MYL9, MYLK, MYO10, MYO16, MYO1F, MYO7B, MZT2B,
NAALADL2, NAT1, NAV1, NCKAP5, NECAB1, NFAT5, NFATC2, NFATC4, NFE2, NFE2L2, NLRP12, NLRP14, NOC2L, NOM1, NOP53, NPC1L1, NR1H2, NR6A1, NRN1, NRXN1, NUTM2D, NUTM2G, OAT, OBSCN, OBSL1,
OCLN, OR10G4, OR10K2, OR2J2, OR2Z1, OR4A15, OR4K13, OR52K1, OR52K2, OR56A3, OR56B4, OR5B17, OR5L1, OR6S1, OSBPL8, OTOGL, PACS1, PADI4, PANK4, PAX6, PAX7, PCDH15, PCDH18, PCDHA12, PCDHGA3,
PCNT, PCNX2, PCOLCE2, PDCD4, PDE4DIP, PDE5A, PDE6B, PDILT, PDLIM1, PEAR1, PEG3, PF4, PGBD2, PHF21A, PHF8, PIEZO2, PIK3C2G, PKD1L1, PKD1L3, PKHD1, PKHD1L1, PKN1, PLA2G2A, PLCE1, PLCZ1,
PLEC, PLEKHA4, PLEKHH2, PLG, PLXNA2, PNPLA7, POLE, POLK, POLR2M, POLR3A, POLRMT, POTEF, POTEH, POU4F3, PPP1R26, PRDM14, PRDM4, PRDX1, PRG4, PROM1, PRPF18, PRR12, PRSS36, PRX, PSEN2,
PSMC5, PTGER3, PTPN22, PTPRB, PTPRD, PTPRU, RAB11FIP3, RAI1, RALY, RANBP17, RAPSN, RASGRF1, RAVER1, RAVER2, RBCK1, RBM25, RBP3, REC8, RELN, REM1, REXO2, RGPD3, RGR, RIGI, RIN3,
RLBP1, RNF148, RNF17, RNF213, RNF214, RNF8, RP1L1, RPL14, RPRD2, RPS11, RPUSD1, RREB1, RRP12, RUBCNL, RYR1, RYR3, S100A11, S100A7, S1PR1, SALL2, SCFD1, SCGN, SCN11A, SCN2A, SCN4B,
SCN5A, SDCCAG8, SDHA, SELL, SERINC5, SF1, SH3D19, SIDT1, SIGLEC16, SIPA1L1, SLAMF6, SLC12A7, SLC17A8, SLC26A11, SLC26A6, SLC26A9, SLC30A6, SLC44A3, SLC7A5, SLC8A3, SLCO1B1, SLFN13, SLITRK1, SLITRK5, SMARCA5,
SMG9, SMR3A, SMTNL1, SNX29, SORCS3, SOS2, SPAG17, SPDL1, SPDYE6, SPECC1, SPEN, SPRR3, SPTBN2, SQLE, SSH2, ST3GAL3, ST8SIA2, STAB2, STAC2, STK31, STOX2, STX8, SULF2, SVEP1, SYCP2,
SYNC, SYNCRIP, SZT2, TAF5, TAOK1, TAS2R50, TASP1, TAX1BP1, TBC1D9, TCP1, TDRD5, TECPR1, TECTA, TENM1, TERT, TFRC, TGFBI, THAP1, THBS1, THOC6, THSD7A, TIPIN, TJP1, TLL1, TLR3,
TM9SF3, TMC4, TMEM145, TMEM161A, TMEM184B, TMEM92, TMPRSS11A, TMPRSS9, TMTC2, TMX3, TNC, TNK1, TNNI3K, TP53, TPTE, TRAPPC4, TRIM60, TRMT10A, TROAP, TRPA1, TRPM1, TSEN54, TSKS, TTLL4, TTN,
TWF1, UBN2, UBOX5, UGT2B10, ULK4, UNC45A, UNC5A, UNC5CL, UNKL, USO1, USP10, USP37, USP53, VKORC1L1, VWF, WASF3, WDFY4, WDR20, WDR25, WDR26, WDR43, WDR46, WDR6, WDR7, WDR76,
WRNIP1, XKR3, XPNPEP1, YBX1, ZBTB25, ZFAT, ZFHX3, ZFPM1, ZFPM2, ZIC4, ZIM2, ZNF175, ZNF185, ZNF208, ZNF23, ZNF251, ZNF257, ZNF264, ZNF302, ZNF317, ZNF318, ZNF341, ZNF354A, ZNF418, ZNF438,
ZNF439, ZNF483, ZNF501, ZNF512B, ZNF564, ZNF609, ZNF665, ZNF668, ZNF69, ZNF776, ZNF778, ZNF788P, ZNF799, ZNF846, ZNRF4, ZSCAN20, ZUP1
